Organism: Homo sapiens
Source: Probes & Drugs

Targets (4):
- CECR2 (CECR2 histone acetyl-lysine reader): biochemical pActivity 4.7
- CREBBP (CREB binding lysine acetyltransferase): biochemical pActivity 6.2
- BRD9 (bromodomain containing 9): biochemical pActivity 6.0
- BRD4 (bromodomain containing 4): biochemical pActivity 6.0

Compound: PD144681
